Organism: Homo sapiens
Source: DisGeNET, all sources
Class: Neoplastic Process

Score below 0.1, mostly text-mined (64):
CDKN2A, BRAF, HTC2, KRAS, KRT20, H3P10, AR, ATP7B, MS4A1, CD34, CDX2, CREBBP, GADD45A, ERBB2, F9, FOSL2, GATA3, IL9, INSM1, KIT, RPSA, LMNA, SMAD4, CD99, MMP9,
MT-CO2, NFKB1, NME1, PPARG, MAPK1, PSMD7, TAS2R38, PTCH1, PTGS2, PTX3, RB1, RET, STAT3, TERT, TFF1, TP53, TSHR, TFPI2, CCDC6, SPOP, TP63, ARHGEF2, RABEPK, LANCL1, FGL2,
EBNA1BP2, SATB2, SNX5, HIPK2, TEX10, IMP3, AKR1B10, MDP1, NUTM1, ARMH1, LIAT1, MIR145, MTCO2P12, H3P28

Disease: Poorly differentiated carcinoma
UMLS: C0741899
